# Mid2

Organism: Mus musculus
Source: miEAA, miRTarBase mature

microRNAs (3):
- mmu-miR-149-5p
- mmu-miR-19b-3p
- mmu-miR-324-3p
